Organism: Bos taurus
Source: Gene Ontology annotations
Aspect: biological process
Evidence codes: IEA electronic annotation; ISS sequence or structural similarity

Genes annotated directly (3):
- BMP7 (bone morphogenetic protein 7): involved in, IEA
- HAS3 (hyaluronan synthase 3): involved in, IEA
- HYAL1 (hyaluronidase 1): involved in, IEA; ISS

GO term: positive regulation of hyaluranon cable assembly
Any process that activates or increases the frequency, rate or extent of hyaluranon cable assembly.
Identifier: GO:1900106
Synonyms: activation of HA cable assembly; positive regulation of HA cable assembly; up regulation of HA cable assembly; up regulation of hyaluranon cable assembly; up-regulation of HA cable assembly; up-regulation of hyaluranon cable assembly
Parent terms: is a positive regulation of cellular component biogenesis; is a positive regulation of cellular component organization; is a regulation of hyaluranon cable assembly
Regulates: positively regulates hyaluranon cable assembly
